NONHSAG018276
Homo sapiens, miEAA, NPInter mature

microRNAs (6):
hsa-miR-3139, hsa-miR-708-3p, hsa-miR-28-3p, hsa-miR-455-3p, hsa-miR-151b, hsa-miR-151a-3p
